Organism: Homo sapiens
Source: GeneSigDB
Tissue: Brain
Study organism: Human
Platform: Clontech_Atlas_13K
Source paper: PMID 15980968, Table2a1

Genes (19):
- TLE3 (TLE family member 3, transcriptional corepressor)
- FNTA (farnesyltransferase, CAAX box, subunit alpha)
- INPPL1 (inositol polyphosphate phosphatase like 1)
- GOLGA2 (golgin A2)
- GTF2F1 (general transcription factor IIF subunit 1)
- SMPD2 (sphingomyelin phosphodiesterase 2)
- AVPR1A (arginine vasopressin receptor 1A)
- CD80 (CD80 molecule)
- SNAPC3 (small nuclear RNA activating complex polypeptide 3)
- ECM2 (extracellular matrix protein 2)
- ACTN1 (actinin alpha 1)
- SMARCD1 (SWI/SNF related BAF chromatin remodeling complex subunit D1)
- EIF2B1 (eukaryotic translation initiation factor 2B subunit alpha)
- SNAPC1 (small nuclear RNA activating complex polypeptide 1)
- GNRHR (gonadotropin releasing hormone receptor)
- SNRPB2 (small nuclear ribonucleoprotein polypeptide B2)
- GDI1 (GDP dissociation inhibitor 1)
- RCN1 (reticulocalbin 1)
- EEF1G (eukaryotic translation elongation factor 1 gamma)

Signature: Brain_Bandres05_23genes
Table2a. Gene expression changes in A172 glioma cells (MGMT-deficient) treated with BCNU during 24h The fold-change was in all genes <-2 or >2.
